Cell type: Endometrial stem cell, Uterus
Species: Homo sapiens
Database: CellMarker 2.0
Cell Ontology: CL:0000034
Papers: Human Endometrial Reconstitution From Somatic Stem Cells: The Importance of Niche-Like Cells. Reproductive sciences (Thousand Oaks, Calif.) 2018 (PMID 29575998)
Tissue: Uterus
Condition: normal

Marker genes (2):
- ICAM1 (intercellular adhesion molecule 1): experiment (PMID 29575998)
- SUSD2 (sushi domain containing 2): experiment (PMID 29575998)
